growth factor induced, enriched in nuclear receptor subfamily 4 (M94)
Homo sapiens, Blood transcription modules (Li and others, 2014)

Genes (12):
CCN1, CDKN1A, DUSP1, EGR3, EPHA2, ID1, IL6, NR4A1, NR4A2, NR4A3, PLK2, PPP1R15A
